# cone-rod dystrophy 5

Organism: Drosophila melanogaster
Source: Alliance of Genome Resources disease annotations
Evidence codes: IEA electronic annotation

A cone-rod dystrophy that has material basis in mutation in the PITPNM3 gene in chromosome region 17p13.2-p13.1.

Associated genes (1):
- rdgB (retinal degeneration B): implicated via orthology, IEA based on PITPNM3 (Hsa)

Identifier: DOID:0111010
Synonyms: CORD5; PITPNM3-related condition
Parent terms: is a cone-rod dystrophy
